Organism: Mus musculus
Source: MSigDB 2026.2.Mm, Mammalian Phenotype Ontology

Members (26):
- Aifm1 (apoptosis-inducing factor, mitochondrion-associated 1)
- Akap17b (A kinase anchor protein 17B)
- Aldh1a2 (aldehyde dehydrogenase family 1, subfamily A2)
- Aph1a (aph1 homolog A, gamma secretase subunit)
- Fgfr1 (fibroblast growth factor receptor 1)
- Foxa2 (forkhead box A2)
- Foxo1 (forkhead box O1)
- Furin (furin, paired basic amino acid cleaving enzyme)
- Hand2 (heart and neural crest derivatives expressed 2)
- Hira (histone cell cycle regulator)
- Huwe1 (HECT, UBA and WWE domain containing 1)
- Lrp6 (low density lipoprotein receptor-related protein 6)
- Med12 (mediator complex subunit 12)
- Mesp1 (mesoderm posterior 1)
- Msgn1 (mesogenin 1)
- Nckap1 (NCK-associated protein 1)
- Nog (noggin)
- Opa1 (OPA1, mitochondrial dynamin like GTPase)
- Prkar1a (protein kinase, cAMP dependent regulatory, type I, alpha)
- Rdh10 (retinol dehydrogenase 10 (all-trans))
- Shh (sonic hedgehog signaling molecule)
- Ssbp3 (single-stranded DNA binding protein 3)
- Stk11 (serine/threonine kinase 11)
- Vcl (vinculin)
- Wnt5a (WNT family member 5A)
- Zeb2 (zinc finger E-box binding homeobox 2)

Set: MP_DECREASED_SOMITE_SIZE
reduced size of mesodermal clusters that are arranged segmentally along the anterior posterior axis of an embryo
Exact source: MP:0011732
